Cosavirus A 3C
Homo sapiens, Enrichr library Virus-Host PPI P-HIPSTer 2020

Set type: human proteins that interact, or are predicted to interact, with a virus or viral protein
Resource: http://phipster.org/

Genes (34):
- PSMC6 (proteasome 26S subunit, ATPase 6)
- SPG7 (SPG7 matrix AAA peptidase subunit, paraplegin)
- BRCA1 (BRCA1 DNA repair associated)
- ITGA4 (integrin subunit alpha 4)
- SIRT1 (sirtuin 1)
- PSMC1 (proteasome 26S subunit, ATPase 1)
- TERF1 (telomeric repeat binding factor 1)
- SRC (SRC proto-oncogene, non-receptor tyrosine kinase)
- VCP (valosin containing protein)
- GRB2 (growth factor receptor bound protein 2)
- PSMC4 (proteasome 26S subunit, ATPase 4)
- YWHAH (tyrosine 3-monooxygenase/tryptophan 5-monooxygenase activation protein eta)
- FIGNL1 (fidgetin like 1)
- AFG2B (AAA ATPase AFG2B)
- BCS1L (BCS1 ubiquinol-cytochrome c reductase complex chaperone)
- YWHAB (tyrosine 3-monooxygenase/tryptophan 5-monooxygenase activation protein beta)
- TERF2 (telomeric repeat binding factor 2)
- SFN (stratifin)
- NFKBIA (NFKB inhibitor alpha)
- F2 (coagulation factor II, thrombin)
- TK1 (thymidine kinase 1)
- ATM (ATM serine/threonine kinase)
- ATAD1 (ATPase family AAA domain containing 1)
- YWHAE (tyrosine 3-monooxygenase/tryptophan 5-monooxygenase activation protein epsilon)
- CUL4B (cullin 4B)
- STAT1 (signal transducer and activator of transcription 1)
- YWHAZ (tyrosine 3-monooxygenase/tryptophan 5-monooxygenase activation protein zeta)
- YWHAQ (tyrosine 3-monooxygenase/tryptophan 5-monooxygenase activation protein theta)
- YWHAG (tyrosine 3-monooxygenase/tryptophan 5-monooxygenase activation protein gamma)
- ATAD3A (ATPase family AAA domain containing 3A)
- TAP2 (transporter 2, ATP binding cassette subfamily B member)
- XPO1 (exportin 1)
- STAT3 (signal transducer and activator of transcription 3)
- FN1 (fibronectin 1)
